GO term: positive regulation of fibroblast migration
Species: Canis lupus familiaris
Database: Gene Ontology annotations
Description: Any process that increases the rate, frequency or extent of fibroblast cell migration. Fibroblast cell migration is accomplished by extension and retraction of a pseudopodium.
Identifier: GO:0010763
Synonyms: positive regulation of fibroblast cell migration
Parent terms: is a regulation of fibroblast migration; is a positive regulation of cell migration
Regulates: positively regulates fibroblast migration
Aspect: biological process
Evidence codes: IEA electronic annotation; ISS sequence or structural similarity

Genes annotated directly (1):
- TGFB1 (transforming growth factor beta 1): involved in, IEA; ISS

Genes annotated directly: involved in, IEA (4):
- DDR2 (discoidin domain receptor tyrosine kinase 2)
- DMTN (dematin actin binding protein)
- PRKCE (protein kinase C epsilon)
- THBS1 (thrombospondin 1)
